Organism: Homo sapiens
Source: Harmonizome
Biomolecular interactions between metabolites and proteins, such as processing enzymes, curated from literature

3,4-Dihydroxy-trans-cinnamate: TYR
Coproporphyrin III: CPOX, UROD
  A coproporphyrin that has formula C36H38N4O8. (Chemical Entities of Biological Interest Ontology, CHEBI_27609)
Inositol 1,3,4-trisphosphate: INPP1, INPP5A, INPP5J, INPP5K, INPPL1, ITPK1
CL(20:3(5Z,8Z,11Z)/18:2(9Z,12Z)/18:2(9Z,12Z)/18:2(9Z,12Z)): APOH, CRLS1, LCLAT1
4,4-Dimethyl-5a-cholesta-8,24-dien-3-b-ol: DHCR24, FAXDC2, MSMO1, TM7SF2
CL(22:6(4Z,7Z,10Z,13Z,16Z,19Z)/20:3(5Z,8Z,11Z)/18:2(9Z,12Z)/18:2(9Z,12Z)): APOH, CRLS1, LCLAT1
CL(18:2(9Z,12Z)/18:2(9Z,12Z)/18:2(9Z,12Z)/18:1(11Z)): APOH, CRLS1, LCLAT1
Acetyl adenylate: ACSS1, ACSS2
L-2-Aminoadipate adenylate: AASDH, AASDHPPT, ALDH7A1
  A dicarboxylic acid that has formula C16H23N6O10P. (Chemical Entities of Biological Interest Ontology, CHEBI_6163)
alpha-Fluoro-beta-ureidopropionic acid: DPYS, UPB1
  An organohalogen compound that has formula C4H7FN2O3. (Chemical Entities of Biological Interest Ontology, CHEBI_80625)
2-(a-Hydroxyethyl)thiamine diphosphate: HACL2, OGDH, PDHA1, PDHA2, PDHB
Chlordecone alcohol: AKR1C4
  An organochlorine compound that has formula C10H2Cl10O. (Chemical Entities of Biological Interest Ontology, CHEBI_17184)
Deoxyribose 1-phosphate: PGM2, PNP, RBKS, TYMP
N-Acetyl-b-D-galactosamine: GALK2, HEXA, HEXB, NAGA
beta-L-fucose: FUOM
  A L-fucopyranose with a beta-configuration at the anomeric position. (Chemical Entities of Biological Interest Ontology, CHEBI_42589)
4-OH-Retinal: CYP1A1, CYP1A2
Adenosine 5'-pentaphosphate: NUDT10, NUDT11
  An organophosphate oxoanion resulting from the removal of all six protons from the phosphate groups of adenosine 5'-pentaphosphate; the major species at pH 7.3. (Chemical Entities of Biological Interest Ontology, CHEBI_63813)
11b,17a,21-Trihydroxypreg-nenolone: CYP11B1, CYP11B2, HSD3B1, HSD3B2
Arachidyl alcohol: AGPS, AWAT1, AWAT2, FAR1, FAR2
Citalopram aldehyde: AOX1, MAOA, MAOB
  A benzene that has formula C18H14FNO2. (Chemical Entities of Biological Interest Ontology, CHEBI_80607)
trans-4-Carboxymethylenebut-2-en-4-olide: CMBL
  A 4-carboxymethylenebut-2-en-4-olide that has formula C6H4O4. (Chemical Entities of Biological Interest Ontology, CHEBI_38107)
trans-2-Enoyl-OPC8-CoA: ACOX1, ACOX3
  An organic molecule that has formula C39H62N7O18P3S. (Chemical Entities of Biological Interest Ontology, CHEBI_80449)
CL(20:1(11Z)/18:2(9Z,12Z)/18:1(11Z)/18:1(11Z)): APOH, CRLS1, LCLAT1
Pyridoxamine 5'-phosphate: PDXK, PDXP, PHOSPHO2, PNPO
  A vitamin B6 phosphate that is the phosphoric ester derivative of pyridoxamine. (Chemical Entities of Biological Interest Ontology, CHEBI_18335)
trans-2-Methyl-5-isopropylhexa-2,5-dienoyl-CoA: ECHS1, EHHADH, HADHA
  An organic molecule that has formula C31H50N7O17P3S. (Chemical Entities of Biological Interest Ontology, CHEBI_29742)
11b,21-Dihydroxy-3,20-oxo-5b-pregnan-18-al: AKR1C4, AKR1D1
Dimethyl-L-arginine: DDAH1, DDAH2, NOS2, NOS3
Protoporphyrinogen IX: CPOX, PPOX
  A porphyrinogen that has formula C34H40N4O4. (Chemical Entities of Biological Interest Ontology, CHEBI_15435)
8-Oxo-dGTP: NUDT1, NUDT15
  A purine 2'-deoxyribonucleoside 5'-triphosphate having 8-oxo-7,8-dihydroguanine as the nucleobase. (Chemical Entities of Biological Interest Ontology, CHEBI_63220)
D-fructose 1-phosphate: KHK
  The D-enantiomer of fructose 1-phosphate. (Chemical Entities of Biological Interest Ontology, CHEBI_78736)

Collection: HMDB Metabolites of Enzymes
